DisGeNET Gene-Disease Associations
Organism: Homo sapiens
Source: Harmonizome
Gene-disease associations sourced from curated repositories, GWAS catalogues, animal models and the scientific literature

TRPV1 (Calcineurin Inhibitor Induced Pain Syndrome)
GJB2 (Cochlear Otosclerosis)
MPL, TP53 (Chronic Idiopathic Thrombocytopenic Purpura)
CDK4, IGF1, IGF2, IMP3, MDM2 (Periosteal Osteosarcoma)
BRCA2, PALB2 (Neuroendocrine Tumor Of Pancreas)
MIP, SMARCB1, TYR (Cribriform Neuroepithelial Tumor)
CFTR (Sweat Chloride Elevation Without Cystic Fibrosis)
COX4I2 (Exocrine Pancreatic Insufficiency, Dyserythropoietic Anemia, And Calvarial Hyperostosis)
RRAGC (Fetal Dilated Cardiomyopathy)
MMP9, PLG, SERPINF1, SERPINF2 (Fibrin Thrombus)
RET (Medullary Thyroid Cancer)
CD80, SYNPO, UGT1A9 (Functional Proteinuria)
TNF (Herpetic Neuralgia)
ATP6AP2, HSD11B1, IGF1, MSTN, MYOG, TNF (Age-Related Sarcopenia)
FOXG1 (14Q11.2 Microduplication Syndrome)
AR, MAMLD1, MTM1 (Blind Vagina)
MAP3K10, MPST, MST1, MSTO1, MYF6, PAX3 (Fusion-Positive Alveolar Rhabdomyosarcoma)
FDFT1, LBR, TM7SF2 (Hem Dysplasia)
CFTR, GH1 (Cystic Fibrosis In Children)
HMX3 (Superior Semicircular Canal Dehiscence)
PTPN11 (Heart Displacement)
BDNF (Intrapartum Fetal Hypoxia)
ALX3, NOG (Congenital Conductive Hearing Loss)
SMUG1 (Cavernous Sinus Syndrome)
SOST (Diastasis, Bone)
CD14, EPHB4, JAM3, MSX2, TP53 (Stricture Of Bile Duct)
IL2, IL2RA, ISG20 (Febrile Ulceronecrotic Mucha-Habermann Disease)
ABCA4, CNGB3, ELOVL4, PROM1, PRPH2 (Abnormal Foveal Morphology)
FGFR2 (Mild Fetal Ventriculomegaly)
VHL (Polycythemia Due To Stress)
